Organism: Homo sapiens
Source: Harmonizome dataset Pathway Commons Protein-Protein Interactions
Set type: interacting protein
Association: protein-protein associations from low-throughput or high-throughput protein-protein interaction data
Measurement: association by data aggregation

Genes (3):
- INPP5D (inositol polyphosphate-5-phosphatase D)
- PTPN6 (protein tyrosine phosphatase non-receptor type 6)
- PTPN11 (protein tyrosine phosphatase non-receptor type 11)

Gene set: LILRB4
leukocyte immunoglobulin-like receptor, subfamily B (with TM and ITIM domains), member 4. This gene is a member of the leukocyte immunoglobulin-like receptor (LIR) family, which is found in a gene cluster at chromosomal region 19q13.4. The encoded protein belongs to the subfamily B class of LIR receptors which contain two or four extracellular immunoglobulin domains, a transmembrane domain, and two to four cytoplasmic immunoreceptor tyrosine-based inhibitory motifs (ITIMs). The receptor is expressed on immune cells where it binds to MHC class I molecules on antigen-presenting cells and transduces a negative signal that inhibits stimulation of an immune response. The receptor can also function in antigen capture and presentation. It is thought to control inflammatory responses and cytotoxicity to help focus the immune response and limit autoreactivity. Multiple transcript variants encoding different isoforms have been found for this gene. [provided by RefSeq, Jul 2008] (NCBI Entrez Gene Database, 11006)
Link: http://www.ncbi.nlm.nih.gov/gene/11006
